Phenotype: Vegetative state
Species: Homo sapiens
Database: Human Phenotype Ontology gene annotations
Description: The absence of wakefulness and consciousness, but in contrast to a coma, there is involuntary opening of the eyes and movements such as teeth grinding, yawning, or thrashing of the extremities.
Identifier: HP:0031358
Synonyms: Unresponsive wakefulness
Parent terms: is a Reduced consciousness

Genes with this phenotype in their diseases (13):
- AARS1 (alanyl-tRNA synthetase 1): leukoencephalopathy, hereditary diffuse, with spheroids 2 (OMIM:619661, 2/2)
- ABCD1 (ATP binding cassette subfamily D member 1): X-linked cerebral adrenoleukodystrophy (ORPHA:139396, very rare)
- ARSA (arylsulfatase A): Metachromatic leukodystrophy, adult form (ORPHA:309271, very rare); Metachromatic leukodystrophy, juvenile form (ORPHA:309263, very rare); Metachromatic leukodystrophy, late infantile form (ORPHA:309256, very rare)
- EPM2A (EPM2A glucan phosphatase, laforin): Lafora disease (ORPHA:501, occasional)
- IFT56 (intraflagellar transport 56): biliary, renal, neurologic, and skeletal syndrome (OMIM:619534, 1/1)
- ISCA2 (iron-sulfur cluster assembly 2): Multiple mitochondrial dysfunctions syndrome type 4 (ORPHA:457406, frequent); multiple mitochondrial dysfunctions syndrome 4 (OMIM:616370)
- LNPK (lunapark, ER junction formation factor): neurodevelopmental disorder with epilepsy and hypoplasia of the corpus callosum (OMIM:618090, 1/3)
- NHLRC1 (NHL repeat containing E3 ubiquitin protein ligase 1): Lafora disease (ORPHA:501, occasional)
- PEX2 (peroxisomal biogenesis factor 2): peroxisome biogenesis disorder 5A (Zellweger) (OMIM:614866, 1/4)
- PLA2G6 (phospholipase A2 group VI): PLA2G6-related neurodegeneration, infantile-onset (ORPHA:35069, very rare)
- POLG (DNA polymerase gamma, catalytic subunit): mitochondrial DNA depletion syndrome 4a (OMIM:203700, 1/3)
- PSAP (prosaposin): Metachromatic leukodystrophy, adult form (ORPHA:309271, very rare); Metachromatic leukodystrophy, juvenile form (ORPHA:309263, very rare); Metachromatic leukodystrophy, late infantile form (ORPHA:309256, very rare); 1 more
- SHQ1 (SHQ1, H/ACA ribonucleoprotein assembly factor): neurodevelopmental disorder with dystonia and seizures (OMIM:619922, 1/1)
